# JHOC5 OVARY

Organism: Homo sapiens
Source: Enrichr library Cancer Cell Line Encyclopedia
Set type: genes highly expressed in a cancer cell line relative to other lines
Resource: https://portals.broadinstitute.org/ccle/home

Genes (93):
VSTM1, LOC100505601, CCDC198, TTC29, PLA2G7, ZNF114, KCNJ16, ELMOD1, ADAMTS3, CSMD1, TINAG, ANKRD40, LOC100507390, LOC100506271, MDGA2, FUT9, LRRN4, LOC152225, NPFFR2, EFHB, IL23A, CXCL5, THSD7B, CCNB3, TNF,
FTCD, SERPINB7, SH2D5, TRIM55, PDE10A, LRRC37A5P, CFAP418, C22orf23, CSF2, NR2E1, DARS1, ICAM1, FLJ45513, BCO1, FAM110B, MEIOB, LOC100506498, RP1, PPP1R3B, RUNDC1, PSORS1C3, HNF1B, NEURL3, PXDNL, MYPN,
TM4SF18, PISD, LINC01555, LINC02877, BEST2, PADI2, LOC400655, TPK1, SPATA4, MAMDC2, PDE11A, KCNIP1, AKNAD1, OSCAR, SRSF12, SLC17A1, PILRA, SAGE1, WNT2B, TLL2, CELSR1, SLC60A1, MAGEA10, IL31RA, ENTREP1,
CCDC93, CLDN16, ZDHHC7, DCDC2, OTUB2, RFK, SHISA9, SCEL, LIPC, IRAK2, TNFAIP6, ODAD2, ARMH4, EGOT, FGB, CLEC4E, SERPINA6, PAX8
